Disease: interstitial cystitis
Species: Mus musculus
Database: Rat Genome Database disease ontology annotations
Description: A condition with recurring discomfort or pain in the URINARY BLADDER and the surrounding pelvic region without an identifiable disease. Severity of pain in interstitial cystitis varies greatly and often is accompanied by increased urination frequency and urgency.
Identifier: DOID:13949
Synonyms: interstitial cystitides; painful bladder syndrome; ulcerative cystitis
Parent terms: is a cystitis
Evidence codes: IDA direct assay; IMP mutant phenotype; ISO sequence orthology

Genes annotated directly (25):
- Adrb2 (adrenergic receptor, beta 2): susceptibility, ISO PMID:12442007
- Aif1 (allograft inflammatory factor 1): treatment, ISO PMID:30989724
- Ccnd1 (cyclin D1): ISO PMID:38842512
- Cdk2 (cyclin dependent kinase 2): ISO PMID:38842512
- Cdk6 (cyclin dependent kinase 6): ISO PMID:38842512
- Crp (C-reactive protein, pentraxin-related): ISO PMID:21284020
- Csf1 (colony stimulating factor 1 (macrophage)): treatment, ISO PMID:22441309
- Csf2 (colony stimulating factor 2 (granulocyte-macrophage)): ISO PMID:18848347
- Cxcl1 (C-X-C motif chemokine ligand 1): ISO PMID:38842512
- Cxcl10 (C-X-C motif chemokine ligand 10): ISO from CTD PMID:18957084; ISO PMID:38842512
- Cxcl11 (chemokine (C-X-C motif) ligand 11): ISO from CTD PMID:18957084; ISO PMID:38842512
- Cxcl9 (C-X-C motif chemokine ligand 9): ISO from CTD PMID:18957084
- Erbb2 (erb-b2 receptor tyrosine kinase 2): disease progression, ISO PMID:30989724
- Erbb4 (erb-b2 receptor tyrosine kinase 4): disease progression, ISO PMID:30989724
- Esr2 (estrogen receptor 2 (beta)): IMP PMID:17522255
- Hif1a (hypoxia inducible factor 1, alpha subunit): ISO PMID:38842512
- Mapk14 (mitogen-activated protein kinase 14): treatment, ISO PMID:30989724
- Mki67 (antigen identified by monoclonal antibody Ki 67): ISO PMID:21166752
- Mtor (mechanistic target of rapamycin kinase): ISO PMID:22738385
- Ngf (nerve growth factor): ISO PMID:23028581; ISO PMID:38842512 | treatment, IDA PMID:18162370; ISO PMID:20227820
- Nos2 (nitric oxide synthase 2, inducible): ISO PMID:21179332
- Nrg1 (neuregulin 1): disease progression, ISO PMID:30989724
- Tnf (tumor necrosis factor): treatment, IMP PMID:16622179
- Vcam1 (vascular cell adhesion molecule 1): ISO PMID:22441309
- Vegfa (vascular endothelial growth factor A): ISO PMID:38842512
